# negative regulation of exit from mitosis (GO:0001100)

Organism: Saccharomyces cerevisiae
Source: YeastEnrichr library GO Biological Process 2018
Set type: genes annotated to a Gene Ontology biological process

Genes (21):
- KIN4 (putative serine/threonine protein kinase KIN4)
- DBF4 (protein serine/threonine kinase activating protein DBF4)
- RTS1 (protein phosphatase 2A regulatory subunit RTS1)
- CDC7 (serine/threonine protein kinase CDC7)
- PDS1 (securin)
- ARP1 (actin-related protein 1)
- LTE1 (mitotic regulator LTE1)
- BUB2 (Bub2p)
- KEL2 (Kel2p)
- KAR9 (Kar9p)
- TEM1 (Ras family GTPase TEM1)
- DMA1 (ubiquitin-conjugating protein DMA1)
- CDC55 (protein phosphatase 2A regulatory subunit CDC55)
- BUD2 (GTPase-activating protein BUD2)
- BFA1 (Bfa1p)
- BMH1 (14-3-3 family protein BMH1)
- KEL1 (Kel1p)
- SPC72 (gamma-tubulin complex subunit SPC72)
- BIM1 (microtubule-binding protein BIM1)
- AMN1 (Amn1p)
- DMA2 (ubiquitin-conjugating protein DMA2)
